Organism: Gallus gallus
Source: Gene Ontology annotations
Aspect: biological process
Evidence codes: IBA biological aspect of ancestor; IEA electronic annotation

Genes annotated directly (2):
- CHST4 (carbohydrate sulfotransferase 4): involved in, IBA; IEA
- ENPP3 (ectonucleotide pyrophosphatase/phosphodiesterase 3): involved in, IEA

GO term: basophil activation involved in immune response
A change in morphology and behavior of a basophil resulting from exposure to a cytokine, chemokine, soluble factor, or to (at least in mammals) an antigen which the basophil has specifically bound via IgE bound to Fc-epsilonRI receptors, leading to the initiation or perpetuation of an immune response.
Identifier: GO:0002276
Parent terms: is a leukocyte activation involved in immune response; is a basophil activation; part of myeloid cell activation involved in immune response
